T84
Homo sapiens, Enrichr library ARCHS4 Cell-lines

Set type: genes most highly and specifically expressed in a cell line or tissue across uniformly processed public RNA-seq samples
Resource: http://amp.pharm.mssm.edu/archs4

Genes (2393):
A1CF, AADACP1, ABCA13, ABCB1, ABCB11, ABCC2, ABCC3, ABCC6P1, ABCD1, ABCD1P5, ABHD11, ABHD14A-ACY1, ABHD17AP3, ABHD17C, ABRA, ABT1P1, ACAA1, ACADS, ACAP2, ACBD5, ACE2, ACOT11, ACSL5, ACSS2, ACTBP1,
ACTBP9, ACTG1P10, ACTG1P22, ACTG1P3, ACTL11P, ACTR3C, ACTR3P2, ACVR1C, ACVRL1, ACY3, ADAD1P2, ADAM20, ADAMDEC1, ADAMTS7P4, ADAMTSL3, ADAP1, ADD3, ADGRF1, ADGRF4, ADGRG5, ADGRG7, ADH1C, ADIPOR2, ADIRF, ADM,
AGGF1P1, AGGF1P2, AGMAT, AGR2, AGR3, AHCYL2, AHNAK, AHR, AIFM3, AIMP1P1, AK3P5, AK4P3, AKAP13, AKAP14, AKAP17BP, AKAP5, AKAP7, AKAP9, AKIRIN1P2, AKR1C4, AKR1C6P, AKR1E2, AKR7A2P1, AKR7A3, AKR7L,
ALDH18A1, ALDH1A1, ALDH2, ALG13, ALG1L15P, ALG1L7P, ALOX12P2, ALOX5, ALPI, ALS2CL, AMER1, AMOT, ANGPTL1, ANGPTL3, ANGPTL7, ANKDD1B, ANKRD22, ANKRD26P4, ANKRD30B, ANKRD30BP2, ANKRD30BP3, ANKRD36, ANKRD36B, ANKRD36BP2, ANKRD36C,
ANKRD9, ANKS4B, ANO9, ANXA11, ANXA2P1, ANXA4, AOAH, AOC1, AOX3P, AP1M2, APAF1, APOBEC1, APOL6, AQP12A, AQP12B, AQP8, ARAP2, AREG, ARF1P2, ARFGEF2, ARHGAP12, ARHGAP18, ARHGAP26, ARHGAP27, ARHGAP42,
ARHGAP42P2, ARHGAP5, ARHGAP8, ARHGEF10L, ARHGEF16, ARHGEF34P, ARHGEF35, ARHGEF38, ARHGEF5, ARHGEF9, ARL14, ARL4AP1, ARL4AP2, ARL5B, ARMC10P1, ARPC3P1, ARSH, ARSL, ARSLP1, ASB18, ASB9, ASB9P1, ASCL2, ASH1L, ASIC5,
ASL, ASMT, ASPG, ASPN, ASS1P10, ASS1P7, ASTL, ASTN2, ATE1, ATE1OSP, ATF3, ATF7IP, ATG12P2, ATG3P1, ATP10B, ATP13A3, ATP1B1, ATP1B1P1, ATP1B4, ATP2C2, ATP5F1EP2, ATP5PBP7, ATP5PDP4, ATP6V1G1P6, ATP8A1,
ATP8A2P2, ATP8B1, ATP9A, ATP9B, ATRX, AUTS2, AVL9, AXIN2, AZGP1, AZGP1P1, B3GALNT1P1, B3GALT2, B3GALT5, B3GNT3, B3GNT5, B3GNT8, B4GALNT3, B4GALT4, BAIAP2L2, BARX2, BATF2, BAZ2B, BBOX1, BCAS1, BCAS2P2,
BCL11A, BCL11B, BCL2L14, BCL2L15, BCO1, BDH1, BDKRB2, BEND7P1, BEST1, BHLHE41, BICDL2, BIRC3, BIRC6, BLOC1S6, BLTP1, BLZF2P, BMAL2, BMP2, BMP2K, BMP2KL, BMP4, BMP7, BMPR1AP1, BMS1P2, BMS1P3,
BMS1P7, BNIP3P1, BNIP3P18, BNIP3P24, BNIP3P25, BNIP3P4, BNIP3P40, BNIP3P42, BNIP3P8, BOLL, BPIFA3, BRD7P4, BRI3BP, BRI3BPP1, BRWD1P3, BSPRY, BTC, BTF3L4P1, BTF3P12, BTF3P7, BTF3P9, BTNL3, BTNL8, BUD13P1, BUD31P2,
C1GALT1, C1orf116, C1QA, C1QB, C1QBPP2, C3P1, CA1, CA12, CA13, CA3, CA7, CA9, CABP5, CACNA1D, CACNB2, CACNB4, CACYBPP1, CADPS, CALB1, CALCA, CALML4, CAMK1G, CAP2P1, CAPN3, CAPN8,
CARD11, CASK, CASP5, CATSPER2, CBLC, CBX3P3, CBX3P5, CBX5P1, CCDC144BP, CCDC150P1, CCDC162P, CCDC170, CCDC175, CCDC183, CCDC187, CCL14, CCL15, CCL15-CCL14, CCL20, CCN2, CCN4, CCNB2P1, CCND2, CCNHP1, CCNI2,
CCNJP2, CCNL1, CCNL2P1, CCR9, CCRL2, CCSER1, CCT4P2, CD164, CD177, CD24, CD300LD, CD46, CD9, CDC14C, CDC27P1, CDC42EP3P1, CDC42EP5, CDC42P1, CDC42SE2, CDC50B, CDCA4P4, CDCP1, CDH1, CDH17, CDH3,
CDHR1, CDHR2, CDHR3, CDHR5, CDX1, CDX2, CEACAM1, CEACAM16, CEACAM18, CEACAM3, CEACAM5, CEACAM6, CEACAM7, CEBPA, CECR2, CEMIP, CENPCP1, CENPI, CFAP54, CFAP65, CFLAR, CFTR, CGAS, CGN, CHCHD3P2,
CHCHD4P4, CHCHD4P5, CHDH, CHMP1B2P, CHMP4BP1, CHN2, CHP2, CHRM3, CHRNG, CHST7, CICP11, CICP2, CICP24, CIDEC, CIMAP1A, CIMAP2, CIR1P2, CKB, CKMT1B, CLCA1, CLCA4, CLCN2, CLCN5, CLCP1, CLDN10,
CLDN2, CLDN20, CLDN23, CLDN3, CLDN34, CLDN4, CLDN7, CLEC19A, CLIC5, CLIP2, CLMN, CLOCK, CLRN3, CLUHP6, CMAS, CMPK2, CMTM2, CNGA1, CNTNAP2, COBL, COL10A1, COL17A1, COL28A1, COL5A3, COQ10BP2,
COX19, COX20P2, COX5BP3, COX6A1P2, COX6B1P3, CRACDL, CRB2, CRB3, CRIPTO, CRYBG2, CRYBG3, CRYM, CRYZP1, CSRNP1, CSTL1, CTAGE11P, CTAGE12P, CTAGE15, CTAGE4, CTAGE8, CTAGE9, CTBP2P8, CTNNA1P1, CTNND1, CTSS,
CTTNBP2, CUBNP3, CUL1P1, CXADR, CXADRP3, CXCL10, CXCL2, CXCL3, CXCL8, CXCR6, CYBB, CYCS, CYCSP11, CYCSP25, CYCSP38, CYCSP39, CYCSP45, CYCSP6, CYP19A1, CYP1A1, CYP2B6, CYP2C18, CYP2C19, CYP2J2, CYP2S1,
CYP2T3P, CYP39A1, CYP3A4, CYP3A5, CYP4A11, CYP4A22, CYP4F12, CYP4F2, CYP51A1, CYP51A1P1, CYP51A1P3, CYSLTR1, CYTIP, DACH1, DAPK2, DAPP1, DCAF13P3, DCDC2, DCLRE1CP1, DDC, DDIT3, DDTP1, DDX18P1, DDX18P5, DDX3P1,
DDX50P2, DDX55P1, DDX60, DEFB109B, DEGS2, DENND2D, DGKA, DGKH, DGKZP1, DHRS9, DHX58, DIAPH2, DIO3, DIP2C-AS1, DISP2, DLEC1, DLEU7, DLG3, DMBT1, DMRTA2, DNAAF11, DNAH1, DNAH3, DNAJB3P, DNAJC22,
DNASE1, DNHD1, DNM3, DOP1A, DPEP1, DPP10, DPP4, DPPA2P3, DPPA5P4, DPRXP1, DPRXP3, DPY19L2P1, DPY19L2P2, DRD1, DSG2, DSG4, DTX2P1, DTX3L, DTX4, DUOX2, DUOXA2, DUSP16, DUSP18, DUSP2, DUSP29,
DUSP6, DUTP1, DUXAP4, DYRK2, E2F3P2, E2F6P3, EBLN2, ECM2, ECT2L, EDDM3CP, EDN1, EEF1A1P1, EEF1A1P25, EEF1A1P3, EEF1A1P32, EEF1A1P4, EEF1B2P8, EEPD1, EFCAB13, EFCAB3, EFNB1, EGLN3P1, EGR1, EGR2, EGR3,
EGR4, EHF, EHHADH, EID3, EIF1AXP2, EIF1P1, EIF2S2P2, EIF2S2P4, EIF2S2P5, EIF3EP2, EIF4A2, EIF4A2P1, EIF4BP2, EIF4BP5, EIF4E2P1, EIF4EP1, EIF5A2P1, EIF5P1, ELF3, ELMO3, ELOBP4, ELOCP31, ELOCP33, EMP1, ENC1,
ENO1P3, ENPP4, ENPP7P1, ENPP7P11, ENPP7P12, ENPP7P14, ENPP7P4, ENPP7P5, ENTPD2, ENTPD5, ENTPD8, EPB41L4B, EPCAM, EPHA1, EPHA10, EPHB2, EPS8, EPS8L3, EPSTI1, ERBB3, EREG, ERHP1, ERLN, ERN2, ERO1A,
ERVFRD-1, ESRP1, ETDB, ETF1P2, ETHE1, ETNK1, ETS2, ETV6, ETV7, EVX1, EXPH5, EYS, F2RL1, FA2H, FAAH2, FABP1, FABP2, FABP5P2, FABP6, FAHD2P1, FAM110C, FAM111B, FAM133CP, FAM135A, FAM156B,
FAM184B, FAM185BP, FAM197Y9, FAM204BP, FAM204CP, FAM228B, FAM3D, FAM47E, FAM47E-STBD1, FAM53B, FAM86FP, FAM86KP, FAM90A1, FAM91A3P, FANCD2P2, FAR2, FAT1, FBP1, FBXO34, FCAMR, FCF1P5, FCF1P8, FCGBP, FCGRT, FDPSP2,
FDPSP3, FDPSP4, FDPSP5, FDPSP7, FDX1P1, FEM1C, FERMT1, FERP1, FFAR4, FGD4, FGD6, FGFBP1, FGFR4, FGL2, FHIP1A, FHIP1B, FIBCD1, FKBP1AP2, FKBP4P1, FLNB, FMN1, FNIP1, FNTAP2, FOS, FOSB,
FOXA2, FOXA3, FOXD2, FOXQ1, FPR3, FRK, FRMD3, FRYL, FSBP, FSIP2, FTH1P7, FTLP14, FTOP1, FUT2, FUT3, FUT4, FXNP2, FXYD3, FZD5, FZD7, GABRA2, GABRE, GALNT12, GALNT18, GALNT3,
GALNT4, GALNT5, GALNT6, GALNT8, GAN, GAPDHP39, GAPDHP40, GAPDHP42, GAPDHP44, GAPDHP46, GAPDHP49, GAPDHP51, GAPDHP55, GAPDHP61, GARIN4, GAS2L3, GATA6, GATM, GBP1, GBP3, GCG, GCNT1, GCNT3, GCNT7, GCOM1,
GDAP1L1, GEM, GFPT1, GGT2P, GGT3P, GGT4P, GGT6, GGT8P, GIPC2, GJA1P1, GJA4, GJA6P, GJB1, GJB2, GJB3, GJB4, GJB5, GK5, GLCE, GLDN, GLIPR1L2, GLRA4, GLS, GLYCTK, GMCL1P2,
GOLGA2P2Y, GOLGA2P8, GOLT1A, GP6, GPA33, GPC4, GPCPD1, GPR143, GPR160, GPR18, GPR183, GPR22, GPR34, GPR35, GPR37L1, GPR39, GPR52, GPR61, GPR82, GPRASP1, GPRC5A, GPRC5D, GPRIN2, GPS2P2, GPSM2,
GPX2, GRAMD4P3, GRAMD4P7, GRHL2, GRHL3, GRIA3, GRIN2B, GRXCR2, GSAP, GSG1, GSKIP, GSPT2, GSTM3P2, GTF3AP2, GUCA2A, GUCA2B, GUCY2C, GUCY2GP, GUSBP3, GVINP1, GXYLT2, GYG2P1, H1-2, H1-3, H1-4,
H1-5, H2AC10P, H2AC12, H2AC13, H2AC14, H2AC15, H2AC16, H2AC17, H2AC18, H2AC19, H2AC20, H2AC21, H2AC4, H2AC7, H2AC8, H2AJ, H2AZP4, H2BC10, H2BC12L, H2BC13, H2BC14, H2BC17, H2BC18, H2BC27P, H2BC3,
H2BC4, H2BC5, H2BC6, H2BC7, H2BC8, H2BC9, H2BP1, H2BP2, H3C1, H3C10, H3C11, H3C12, H3C13, H3C14, H3C15, H3C2, H3C3, H3C4, H3C6, H3C7, H3C8, H3P16, H3P36, H3P38, H4C11,
H4C13, H4C14, H4C15, H4C16, H4C2, H4C3, H4C4, H4C5, HAAO, HAS3, HAUS6P2, HAVCR1, HBEGF, HCG4P11, HCG4P7, HDAC1P1, HDHD3, HEATR4, HECA, HECTD4, HELB, HELZ2, HEPH, HEPHL1, HERC1,
HERC6, HES1, HFE, HHLA2, HIGD1AP6, HIGD1AP8, HIP1R, HIPK3, HKDC1, HLA-DPB2, HLA-F, HLA-G, HLA-K, HMCN2, HMGB1P10, HMGB1P23, HMGB1P24, HMGB1P41, HMGB1P7, HMGB1P8, HMGB3P14, HMGB3P2, HMGB3P9, HMGCS2, HMGN1P10,
HMGN1P30, HMGN1P33, HMGN2P28, HMGN2P31, HMGN2P35, HMGN2P40, HNF1A, HNF1B, HNF4A, HNF4G, HNRNPA1P15, HNRNPA1P17, HNRNPA1P62, HNRNPA1P76, HNRNPA1P9, HNRNPA3P11, HNRNPMP1, HNRNPRP1, HOXA10, HOXA13, HOXA2, HOXA6, HOXA7, HOXA9, HOXB8,
HPDL, HPGD, HR, HS6ST2, HSD11B2, HSD17B12, HSD17B2, HSD3B1, HSD3B2, HSH2D, HSP90AB4P, HSPA8P19, HSPA8P3, HSPA9P1, HSPD1P11, HSPE1P10, HSPE1P11, HSPE1P13, HSPE1P3, HTATSF1P2, HTN1, HTN3, HTR1DP1, HTR2B, HUWE1,
HYCC2, IDH1, IFI27, IFI44, IFNK, IFNLR1, IFRD1, IGHA1, IGHA2, IGHG1, IGHG2, IGHG3, IGHGP, IGHM, IGHV7-81, IGKC, IGKV1-33, IGKV1OR-3, IGKV1OR10-1, IGKV1OR9-2, IGLC1, IGLC2, IGLL3P, IGLL5, IGLV3-1,
IGSF23, IGSF9, IHH, IL17RB, IL17RE, IL1B, IL1R2, IL20RA, IL22RA1, IL2RG, IL33, IL37, ILDR1, ILF2P1, IMMP1LP1, IMPDH1P11, INAVA, INO80D, INSL5, INSR, INSYN2A, INTS6L, INTS6P1, IPMK, IPO5P1,
IQCN, IQGAP1, IQGAP3, IRF6, IRF7, IRF8, ISM2, ITGA6, ITGA9, ITGB4, ITGB6, ITGB8, ITLN1, ITPRID2, IYD, JADE2, JAG1, JAML, JCHAIN, JSRP1, JUN, JUNB, KAAG1, KALRN, KARS1P1,
KATNBL1P2, KATNBL1P3, KBTBD11, KCNC4, KCNE3, KCNF1, KCNG3, KCNH8, KCNJ13, KCNJ3, KCNK10, KCNK5, KCNMB2, KCNN4, KCNQ1, KCNS2, KCTD4, KCTD9P5, KDF1, KDM4E, KDM5A, KDM7A, KIAA0319, KIAA1328, KIAA1671,
KIF16B, KIF5B, KLF2P2, KLF3P1, KLF4, KLF5, KLF6, KLHL3, KLHL33, KLHL42, KLK10, KLK11, KLK6, KLK7, KLRB1, KMT2E, KNG1, KNOP1P2, KPNA5, KPNA7, KRASP1, KRCC1, KRT15, KRT18P1, KRT18P10,
KRT18P14, KRT18P15, KRT18P16, KRT18P18, KRT18P19, KRT18P21, KRT18P24, KRT18P28, KRT18P31, KRT18P36, KRT18P39, KRT18P40, KRT18P42, KRT18P44, KRT18P45, KRT18P49, KRT18P50, KRT18P55, KRT18P57, KRT18P68, KRT18P7, KRT19P1, KRT19P4, KRT20, KRT23,
KRT34, KRT36, KRT42P, KRT8, KRT84, KRT8P2, KRT8P22, KRT8P26, KRT8P32, KRT8P35, KRT8P39, KRT8P43, KRT8P45, KRT8P51, KRT8P8, KRTAP3-3, KRTAP5-2, KRTAP9-6, KSR2, L3MBTL4, LAD1, LAMA3, LAMA4, LAMB3, LAMC2,
LAMTOR5P1, LARGE1, LARP4P, LCN12, LCN2, LCOR, LDHAL6B, LDHAL6CP, LDHAL6FP, LDHAP5, LDHBP1, LDLR, LEKR1, LFNG, LGALS2, LGALS3, LGALS4, LGI4, LGMNP1, LGR4, LGR5, LGR6, LHFPL3, LHFPL7, LIF,
LIMA1, LIPG, LIPH, LIPJ, LIPM, LPAR4, LPAR5, LPIN3, LPO, LPP, LRATD1, LRATD2, LRIG3, LRP4, LRP6, LRRC19, LRRC28, LRRC31, LRRC36, LRRC37A4P, LRRC66, LRRN3, LRRTM2, LSM3P4, LY6G6D,
LY6G6E, LY75, LY75-CD302, LYPLA1P2, MAB21L2, MACC1, MAEL, MAGI3, MAGT1, MALL, MALRD1, MAML2, MAN2A1, MANSC1, MANSC4, MAP1LC3P, MAP3K13, MAP7D2, MAPK13, MAPK6P3, MAPRE1P1, MARK2P17, MARK2P4, MARK2P6, MARK2P8,
MARK3P1, MARVELD2, MARVELD3, MB21D2, MBNL3, MBOAT1, MCL1, MCTP2, ME3, MECOM, MED13L, MED14, MED28P3, MED28P7, MEGF6, MELTF, MEP1A, MESTP1, MET, METTL15, METTL15P1, METTL21AP1, METTL27, MFAP3L, MFSD1P1,
MFSD2A, MFSD6, MGAM2, MGAT4A, MICAL2, MID2, MIPOL1, MISP, MIX23P3, MKI67P1, MKRN2OS, MKRN5P, MLEC, MMP28, MMP7, MOGAT2, MOGAT3, MORC4, MORF4L1P5, MPEG1, MPP7, MPZL2, MPZL3, MROH3P, MROH7-TTC4,
MRPL22P1, MRPL35P2, MRPL45P1, MRPL50P2, MRPL57P8, MRPS6P2, MRRFP1, MS4A10, MS4A12, MS4A5, MS4A8, MST1R, MSX2, MTAPP2, MTATP6P19, MTATP6P26, MTCO1P17, MTCO1P19, MTCO1P28, MTCO2P19, MTCO2P22, MTCO2P27, MTCO2P29, MTCO3P19, MTCO3P43,
MTCO3P44, MTCYBP32, MTHFD1P1, MTMR11, MTMR8, MTND1P21, MTND1P32, MTND1P34, MTND1P6, MTND1P9, MTND2P11, MTND2P2, MTND4P19, MTND4P26, MTND4P32, MTND5P2, MTND5P25, MTND5P26, MTND5P28, MTND6P32, MTRF1LP1, MTRNR2L1, MTRNR2L10, MTRNR2L11, MTRNR2L12,
MTRNR2L4, MTRNR2L6, MTRNR2L8, MTUS1, MUC12, MUC13, MUC17, MUC2, MUC20, MUC20P1, MUC3A, MVP, MX1, MYB, MYBPC1, MYCN, MYH14, MYH15, MYH4, MYL12BP2, MYL6BP1, MYO15B, MYO1A, MYO1E, MYO5B,
MYO7B, MYO9A, MYOF, MYOM3, MYRIP, MYZAP, NACA3P, NANOG, NANOGP2, NANOGP6, NANOS2, NAP1L4P2, NAPEPLD, NARS1P2, NAT2, NAT8B, NBEAL1, NBL1, NCAPGP1, NCOA7, NCR3LG1, NDE1P2, NDP, NDRG1, NDST3,
NDUFA9P1, NDUFAF4P2, NDUFAF4P3, NDUFB4P1, NDUFB4P10, NDUFB5P2, NDUFS5P1, NEB, NEBL, NEDD4, NEURL1B, NFAM1, NFAT5, NFE2L3, NFKBIZ, NGEF, NHERF4, NHLRC1, NHSL1, NIFKP3, NIP7P3, NIPAL1, NKX6-3, NOBOX, NOPCHAP1,
NOSTRIN, NOXA1, NOXO1, NPFFR1, NPHS2, NPIPB6, NPM1P19, NPM1P26, NPM1P30, NPM1P43, NPNT, NPTX2, NR1I2, NR4A1, NR5A2, NRARP, NRBF2P5, NRIP2, NSFP1, NSUN7, NT5C1B, NT5C3AP1, NT5CP2, NTAN1P3, NTRK2,
NUDT16L2P, NUDT4, NWD2, NXF3, NXPE1, NXPE2, NXPE4, OAS1, OAS2, OASL, OCLN, ODCP, ODF2L, OGN, OGT, OLFM4, OMD, OMG, OPHN1, OR10A2, OR10A4, OR10A5, OR10V2P, OR13I1P, OR2A13P,
OR2A14, OR2A20P, OR2A3P, OR2A7, OR2A9P, OR2AG1, OR2AK2, OR2AO1P, OR2D2, OR2D3, OR2H4P, OR2T8, OR2U2P, OR4A14P, OR4F28P, OR52B1P, OR52B2, OR52I1, OR52K3P, OR52T1P, OR56B4, OR5H8, OR6A2, OR6L1P, OR6L2P,
OR7A19P, OR7E106P, OR7E117P, OR7E13P, OR7E148P, OR7E157P, OR7E2P, OR7E4P, OR7E55P, OR7E7P, OR7E83P, OR7E99P, ORC4, OTC, OTUD1, OTUD4P1, OVOL1, OVOL2, OXER1, OXSR1, PA2G4P1, PA2G4P4, PADI1, PADI2, PAG1,
PAIP1P1, PAK6, PANK1, PANK3, PAQR8, PARD6B, PARM1, PARP14, PARP4P1, PARP4P2, PATJ, PBOV1, PCDH1, PCDHB14, PCDHB18P, PCDHB19P, PCDHGA10, PCDHGA11, PCDHGA12, PCDHGB8P, PCDHGB9P, PCDHGC4, PCDHGC5, PCK1, PCLO,
PCSK6, PCSK9, PDCL3P5, PDE3A, PDE9A, PDHA1P1, PDK3, PDXDC2P, PDXK, PDZD8, PDZK1IP1, PDZPH1P, PEAK1, PELI1, PER2, PGA3, PGAM1P5, PGAM1P6, PGAM5P1, PGAP1, PGBD5, PGK1, PGM5P2, PGRMC1, PHB1P12,
PHB1P15, PHB1P19, PHB1P3, PHB1P8, PHC3, PHEX, PHGR1, PHLPP2, PI3, PID1, PIGFP2, PIGHP1, PIGR, PIGZ, PIK3C2A, PIK3C2B, PIK3IP1, PIK3R1, PIP5K1B, PIRT, PITX2, PIWIL1, PIWIL2, PIWIL4, PKDCC,
PKDREJ, PKHD1, PKP2, PKP3, PLA2G12B, PLA2G4E, PLA2R1, PLAAT2, PLAUR, PLBD1, PLCB4, PLCE1, PLCG2, PLCH1, PLEK2, PLEKHA1, PLEKHA5, PLEKHA6, PLEKHA7, PLEKHG1, PLEKHG3, PLEKHG6, PLEKHG7, PLEKHH1, PLEKHS1,
PLLP, PLPP2, PLS1, PMCH, PMCHL1, PMS2P7, PMS2P9, PNLIPRP2, PNPLA1, PNPT1P1, POC1B, POC1B-GALNT4, POF1B, POGLUT2P1, POLHP1, POLR3DP1, POM121L14P, PON3, POU2F1, POU5F1, POU5F1B, POU5F1P3, POU5F1P4, POU5F1P5, POU5F2,
PPARA, PPARG, PPARGC1A, PPFIBP2, PPIAP2, PPIAP30, PPIAP9, PPP1R11P2, PPP1R14BP5, PPP1R14D, PPP1R1B, PPP1R2B, PPP1R3G, PRAP1, PRB1, PRB4, PRDX2P3, PRELID1P1, PRELID1P3, PRELID2, PRKAB1, PRKACG, PRLR, PRMT1P1, PRMT8,
PRODH, PRORY, PRR13P2, PRR15, PRR15L, PRR23C, PRR5-ARHGAP8, PRR5L, PRRG4, PRSS1, PRSS22, PRSS3, PRSS35, PRSS41, PRSS48, PRSS8, PRUNE2, PSAT1P2, PSG2, PSMA2P1, PSMA2P2, PSMC1P2, PSMD10P1, PSMD10P2, PSORS1C1,
PSPC1P2, PTCHD3P2, PTCHD3P3, PTH, PTK6, PTP4A1P1, PTPN2P1, PTPRB, PTPRH, PTPRO, PTPRR, PTTG1P1, PURB, PWWP2A, PYGB, QPCT, QRSL1P3, QTRT1P1, R3HDML, RAB11FIP1, RAB11FIP1P1, RAB19, RAB25, RAB38, RAB40AL,
RAB5CP1, RAB5CP2, RAD51AP1P1, RAD51AP2, RAET1L, RAF1P1, RAG1, RALGAPA1P1, RALGAPA2, RANBP17, RAPGEF5, RASA2, RASEF, RASGRF2, RASSF10, RASSF6, RASSF7, RBBP4P1, RBBP4P2, RBBP8NL, RBM17P4, RBM22P4, RBM47, RBMS2P1, RBMX2P3,
RBMX2P4, RCC2P4, RCC2P6, RDH5, REG4, REPS2, RESF1, RETREG1, REXO1L1P, RFLNA, RGPD8, RGS1, RGS13, RGS17P1, RGS21, RHCG, RHOU, RIMBP3C, RIN2, RIPK3, RLIM, RLIMP1, RMDN2, RNASE2, RNASE3,
RNASE6, RNF103-CHMP3, RNF128, RNF133, RNF138P1, RNF148, RNF186, RNF223, RNF43, RNFT1P2, RNLS, ROCK2, RORA, RPA4, RPAP2, RPL10AP1, RPL12P11, RPL12P21, RPL12P31, RPL12P44, RPL13P4, RPL13P6, RPL17P11, RPL17P17, RPL17P25,
RPL18AP8, RPL18P10, RPL19P14, RPL21P109, RPL21P32, RPL21P8, RPL23AP11, RPL23AP22, RPL23AP29, RPL23AP30, RPL23AP35, RPL23AP40, RPL23AP51, RPL23AP52, RPL23AP81, RPL27P12, RPL29P14, RPL29P2, RPL29P25, RPL30P13, RPL31P20, RPL31P50, RPL32P26, RPL35AP23, RPL35AP31,
RPL35P3, RPL35P6, RPL36AP41, RPL36P16, RPL3P4, RPL3P6, RPL41P2, RPL4P4, RPL5P13, RPL5P17, RPL6P12, RPL6P7, RPL6P8, RPL7AP60, RPL7L1P1, RPL7L1P2, RPL7L1P3, RPL7P14, RPL7P25, RPL7P32, RPL7P41, RPL7P46, RPL7P57, RPL9P28, RPL9P30,
RPL9P32, RPLP1P11, RPP25, RPS10P21, RPS11P5, RPS12P28, RPS15AP16, RPS15AP6, RPS20P2, RPS20P31, RPS24P14, RPS24P16, RPS26P34, RPS2P25, RPS2P41, RPS2P44, RPS3AP14, RPS3AP15, RPS3AP26, RPS3AP29, RPS3AP35, RPS3AP39, RPS3AP40, RPS3P2, RPS4XP14,
RPS4XP22, RPS4XP7, RPS5P2, RPS6KA5, RPSAP14, RPSAP21, RPSAP23, RPSAP53, RPSAP6, RPSAP62, RRN3P1, RSAD2, RSU1P1, RSU1P2, RSU1P3, RTEL1P1, RTP4, RWDD4P1, RXFP4, RYKP1, RYR2, S100A11P1, S100P, SACK1B, SACK1E,
SACK1F, SAMD11P1, SAMD12, SAMD5, SAPCD2P3, SATB1, SATB2, SBF2, SBSPON, SCAF11, SCDP1, SCGB2A1, SCGB2B3P, SCIN, SCML4, SCN4B, SDCBP2, SDCBPP1, SDHAP1, SDHAP2, SDHCP3, SDHDP2, SDR16C5, SEC13P1, SEC16B,
SELENBP1, SEMA5A, SEMA6D, SEMG1, SEPTIN7P1, SEPTIN7P6, SERINC5, SERPINB1, SERPINB5, SETP10, SETP5, SETP6, SF3A3P1, SF3A3P2, SFMBT1, SFR1P1, SFT2D2, SFTA2, SGK2, SGPP2, SH2D3A, SH3BGRL2, SH3D19, SH3RF2, SH3TC2,
SH3YL1, SHC1P2, SHD, SHH, SHLD2P2, SHROOM1, SHROOM3, SI, SIDT1, SINHCAFP3, SKIL, SKINT1L, SLC10A1, SLC11A2, SLC12A2, SLC13A2, SLC15A1, SLC17A4, SLC1A1, SLC20A1, SLC22A11, SLC22A13, SLC22A14, SLC22A16, SLC22A3,
SLC25A2, SLC25A39P1, SLC25A3P2, SLC25A43, SLC25A5P1, SLC25A5P5, SLC25A6P3, SLC26A2, SLC26A3, SLC26A8, SLC28A3, SLC30A2, SLC35A3, SLC35D3, SLC36A2, SLC38A4, SLC39A12, SLC39A2, SLC39A5, SLC3A1, SLC40A1, SLC41A2, SLC44A3, SLC44A3-AS1, SLC44A4,
SLC46A2, SLC51B, SLC52A3, SLC5A1, SLC5A3, SLC5A9, SLC67A1, SLC67A1-AS, SLC67A2, SLC6A20, SLC6A6P1, SLC6A7, SLC6A8, SLC7A7, SLC7A8, SLC9A2, SLC9A4, SLCO1B1, SLCO1B3, SLCO1B7, SLCO1C1, SLCO2B1, SLFN13, SLPI, SMAGP,
SMARCE1P1, SMG1, SMG1P1, SMG1P3, SMG1P6, SMIM18, SMIM22, SMIM24, SMIM31, SMIM35, SMIM5, SMPD3, SMPD4P2, SNCAIP, SNRPCP19, SNRPCP2, SNRPCP4, SNRPFP1, SNRPGP18, SNTB1, SNX13, SNX19P2, SNX19P3, SNX30, SNX32,
SNX5P1, SOCS5P3, SOCS5P4, SOD2, SOD3, SORBS1, SORL1, SOWAHA, SOWAHB, SOWAHC, SP3, SP6, SPACA4, SPAG1, SPATA12, SPATA2P1, SPG11, SPICE1, SPIN2A, SPIN3, SPINK1, SPINT1, SPINT2, SPMIP10, SPON1,
SPPL2A, SPRED1, SPTBN1, SQOR, SRD5A3P1, SRMP2, SRMS, SRP72P2, SRRM1P3, SSTR1, SSX13P, SSX8P, ST14, STAG2, STAMBPL1, STAP2, STARD4, STEAP2, STK17B, STK38L, STOML3, STOX1, STX19, STYK1, SUCLG2P2,
SULT1B1, SULT1C2, SULT1C3, SULT2B1, SUMO2P8, SUPT16HP1, SYBU, SYCP1, SYCP3, SYK, SYNE2, SYT8, SYTL2, SYTL4, TACC2, TACR1, TAF1, TAGLN2P1, TAPBPL, TAS2R12P, TAS2R13, TAS2R14, TAS2R15P, TAS2R19, TAS2R20,
TAS2R30, TAS2R31, TAS2R38, TAS2R42, TAS2R43, TAS2R46, TAS2R50, TAS2R63P, TAS2R64P, TATDN1P1, TATDN2P2, TBC1D12, TBC1D32, TBC1D3H, TBC1D8B, TBL1XR1, TC2N, TCF21, TCF7, TCN2, TCP10L3, TCP11L2, TDO2, TDP2, TECTB,
TERB1, TFAP2C, TFCP2L1, TFRC, TG, TGFA, TGIF1, TGIF1P1, TGM3, TGM4, TIMD4, TIMP4, TINAG, TINAGL1, TIPARP, TIPE3, TJP3, TLDC2, TLN2, TLR4, TLX1, TM4SF20, TM4SF4, TM4SF5, TMA16P1,
TMA16P2, TMBIM1, TMC4, TMC5, TMCC3, TMED6, TMEM105, TMEM106B, TMEM117, TMEM125, TMEM139, TMEM141, TMEM14EP, TMEM150B, TMEM171, TMEM182, TMEM184A, TMEM202, TMEM212, TMEM238L, TMEM252, TMEM260, TMEM270, TMEM41A, TMEM41B,
TMEM45A, TMEM45B, TMEM97P1, TMIGD1, TMPO, TMPPE, TMPRSS2, TMPRSS4, TMT1B, TMTC2, TNFRSF11A, TNFSF10, TNFSF15, TNMD, TNNI1, TNPO1P1, TOX3, TPI1P3, TPM3P1, TPM3P7, TPM4P1, TPMTP1, TPMTP2, TPRG1, TPRKBP2,
TPST2P1, TPT1P10, TPTE2P5, TRABD2A, TRAF3IP3, TRAF6, TRANK1, TRBV29OR9-2, TREH, TRIB1, TRIB3, TRIM10, TRIM15, TRIM2, TRIM31, TRIM34, TRIM36, TRIM40, TRIM80P, TRMT2B, TRPC5, TRPM5, TRPM6, TRPM7, TSEN2,
TSHZ2, TSPAN1, TSPAN15, TSPAN8, TTBK1, TTC21A, TTC22, TUBAL3, TUBBP8, TULP4, TVP23CP2, TXNP2, TXNP5, TXNP6, TYRO3P, UBA7, UBE2D3P2, UBQLN3, UGT1A1, UGT1A10, UGT1A11P, UGT1A12P, UGT1A13P, UGT1A2P, UGT1A3,
UGT1A4, UGT1A5, UGT1A6, UGT1A7, UGT1A8, UGT1A9, UGT2A3, UGT2B17, UGT8, UHRF2P1, ULK4, UNC93A, UNGP1, UPK3BP1, UPP2, UQCRBP1, URAD, USF3, USH1C, USP17L1, USP17L11, USP17L14P, USP17L18, USP17L2, USP17L22,
USP17L4, USP17L6P, USP17L9P, USP3, USP53, USP54, USP9X, VAV3, VDAC1P13, VDAC1P4, VDR, VIL1, VILL, VIPR1, VMP1, VPS13A, VPS13C, VPS26AP1, VPS26BP1, VSIG10, VSNL1, VWA2, WASF1P1, WASHC4, WBP2NL,
WDFY1, WDPCP, WEE1, WFDC10A, WFDC11, WFDC13, WNT10A, WNT11, XAF1, XIAP, XK, XKR9, XKRX, XYLB, XYLT1, YBX1P3, YBX1P7, YBX1P8, YBX2, YIPF6, YPEL5P2, YRDCP1, YRDCP2, ZBTB38, ZBTB45P1,
ZBTB45P2, ZBTB8OSP1, ZC3H12B, ZC3H12D, ZDHHC23, ZDHHC3, ZDHHC4P1, ZFP3, ZFP36, ZG16, ZKSCAN1, ZMYND15, ZMYND19P1, ZNF101P1, ZNF12, ZNF124, ZNF141, ZNF154, ZNF253, ZNF26, ZNF264, ZNF268, ZNF274, ZNF28, ZNF292,
ZNF320, ZNF321P, ZNF322P1, ZNF33BP1, ZNF355P, ZNF395, ZNF402P, ZNF41, ZNF432, ZNF44, ZNF440, ZNF443, ZNF460, ZNF462, ZNF468, ZNF470, ZNF480, ZNF502, ZNF506, ZNF511-PRAP1, ZNF549, ZNF551, ZNF557, ZNF564, ZNF57,
ZNF575, ZNF586, ZNF587, ZNF587P1, ZNF600, ZNF611, ZNF619, ZNF630, ZNF66, ZNF665, ZNF674, ZNF69, ZNF700, ZNF705EP, ZNF724, ZNF729, ZNF736, ZNF75BP, ZNF75D, ZNF765, ZNF774, ZNF780B, ZNF799, ZNF800, ZNF805,
ZNF808, ZNF814, ZNF816, ZNF816-ZNF321P, ZNF823, ZNF836, ZNF841, ZNF845, ZNF850, ZNF860, ZNF91, ZNF962P, ZNFX1, ZNRF2, ZPR1, ZXDA, ZXDB, ZZEF1
